Pseudomonas sp. SCT: curated Gene Ontology annotations
Source: UniProt-GOA
Evidence codes: EXP inferred from experiment

periplasmic space (cellular component, GO:0042597)
- idrA (Iodate reductase subunit IdrA): located in, EXP PMID:32190953
- idrP2 (Cytochrome-c peroxidase IdrP2): located in, EXP PMID:32190953
- idrP1 (Cytochrome-c peroxidase IdrP1): located in, EXP PMID:32190953
- idrB (Iodate reductase subunit IdrB): located in, EXP PMID:32190953
